GO term: protein-N-terminal-glutamate acetyltransferase activity
Species: Candidozyma auris
Database: Gene Ontology annotations
Description: Catalysis of the reaction: acetyl-CoA + N-terminal L-glutamate in peptide = CoA + N-acetyl-L-glutamate-peptide.
Identifier: GO:1990190
Synonyms: peptide-glutamate-alpha-N-acetyltransferase activity; protein-N-terminal-glutamate-alpha-N-acetyltransferase activity
Parent terms: is a protein-N-terminal amino-acid acetyltransferase activity
Aspect: molecular function
Evidence codes: IEA electronic annotation

Genes annotated directly (1):
- B9J08_000538: enables, IEA
